# 18338247-SuppTable3B

Organism: Homo sapiens
Source: Harmonizome dataset GeneSigDB Published Gene Signatures
Set type: PubMedID
Association: gene-PubMedID associations by PubMedID of publication reporting gene signature
Measurement: association by data aggregation

Genes (9):
ADAMTS2, CCL5, CLDN11, CORO1A, CPM, EREG, MUCL1, NR2F1, TENT5A

Study: PMID:18338247
Link: http://genesigdb.org/genesigdb/signaturedetail.jsp?signatureId=18338247-SuppTable3B
